Organism: Homo sapiens
Source: Rat Genome Database disease ontology annotations
Evidence codes: EXP inferred from experiment; IAGP association of genotype and phenotype

Genes annotated directly (4):
- C2CD3 (C2 domain containing 3 centriole elongation regulator): EXP from CTD PMID:24997988
- OFD1 (OFD1 centriole and centriolar satellite protein): IAGP from ClinVar PMID:25741868
- TTC23 (tetratricopeptide repeat domain 23): IAGP from ClinVar
- WDPCP (WD repeat containing planar cell polarity effector): IAGP from ClinVar

Further genes annotated to more specific terms (18):
SCLT1, KIAA0753, IFT57, CPLANE1, TMEM17, NEK1, FLNA, TMEM107, TMEM231, LOC129389274, RAB34, SCNM1, TCTN3, TBC1D32, ESCO2, INTU, DDX59, ZRSR2

Disease: orofaciodigital syndrome
A syndrome that is characterized by malformations of the face, oral cavity, and digits.
Identifier: DOID:4501
Synonyms: dysplasia linguofacialis; Gorlin Psaume syndrome; oral-facial-digital syndrome; orodigitofacial dysostosis; orodigitofacial syndrome; oro-facio-digital syndrome
Parent terms: is a dysostosis; is a syndrome; is a Sex Chromosome Disorders; is a Multiple Abnormalities; is a Craniofacial Abnormalities
Child terms with annotated genes: orofaciodigital syndrome I (2); orofaciodigital syndrome III (1); orofaciodigital syndrome IV (1); orofaciodigital syndrome V (1); Joubert syndrome with orofaciodigital defect (2); orofaciodigital syndrome IX (2); orofaciodigital syndrome XIV (1); orofaciodigital syndrome II (2); orofaciodigital syndrome XIX (1); orofaciodigital syndrome XVIII (1); orofaciodigital syndrome XX (1); orofaciodigital syndrome XVI (1); orofaciodigital syndrome XVII (1); Juberg-Hayward Syndrome (2); Orofaciodigital Syndrome XV (1); Orofaciodigital Syndrome XXI (1)
